Set: Polycystic Ovary Syndrome
Species: Homo sapiens
Database: Enrichr library Elsevier Pathway Collection
Set type: genes taking part in a curated pathway
Resource: http://www.transgene.ru/disease-pathways/

Genes (52):
AKT1 AMH AR BAD BRAF CDKN1B CREB1 CYP11A1 CYP17A1 CYP19A1 FOS FOXO1 FSHR FST GATA4 GATA6 GJA1 GNAS GNRH1 GRB2 GSK3B HSD17B1 HSD3B2 IGF1 IGF1R
IGF2 IGFBP1 INS IRS1 ITPR1 LDLR LHCGR MAP2K1 MAP2K2 MAPK1 MAPK3 MAPKAPK2 NR5A1 PDK2 PDPK1 PLCB1 PRKAR1A RAF1 RBP4 SHBG SHC1 SOS1 SP1 SRD5A1 SRF
STAR STRA6
